# positive regulation of memory T cell differentiation

Organism: Macaca mulatta
Source: Gene Ontology annotations
Aspect: biological process
Evidence codes: IEA electronic annotation

Any process that activates or increases the frequency, rate or extent of memory T cell differentiation.

Genes annotated directly: involved in, IEA (4):
- CD46 (CD46 molecule)
- IL23A (interleukin 23 subunit alpha)
- MAMU-DRA (major histocompatibility complex, class II, DR alpha)
- PCK1 (phosphoenolpyruvate carboxykinase 1)

Identifier: GO:0043382
Synonyms: positive regulation of memory T lymphocyte differentiation; positive regulation of memory T-cell differentiation; positive regulation of memory T-lymphocyte differentiation; up regulation of memory T cell differentiation; up-regulation of memory T cell differentiation; upregulation of memory T cell differentiation
Parent terms: is a positive regulation of immune effector process; is a regulation of memory T cell differentiation; is a positive regulation of T cell differentiation; is a positive regulation of immune response
Regulates: positively regulates memory T cell differentiation
